Organism: Homo sapiens
Source: Enrichr library CellMarker Augmented 2021
Set type: marker genes of a cell type
Resource: http://biocc.hrbmu.edu.cn/CellMarker/

Genes (96):
ABL1 ADD1 ADGRB2 AGAP1 AHDC1 ANKRD13B ANKRD52 ANO8 ARHGAP23 ARHGAP35 ARHGEF17 ATN1 ATP2A2 BACE1 CAMSAP1 CCDC85C CDC42BPB CEP170B CHD3 CLSTN1 CNTNAP1 CSNK1E CSPG4P10 CTIF CYTH3
DCTN1 DLG5 DMPK DMWD DYNC1H1 DYNC1LI2 EP400 EPN2 EVI5L FAM168A FOXK1 GOLGA2P7 GOLGA3 GPC1 GPSM1 GTF3C1 HERC2 HUWE1 INTS1 KIF1C KLC1 KLC2 KLHL29 LARP1 LLGL1
MACF1 MAP3K10 MAP4 MAPKBP1 MAST2 MEGF8 MICAL3 MLLT1 MPRIP MTCL1 MTCL2 NEURL4 NFE2L1 NLGN2 NUMA1 PACS2 PAFAH1B1 PCBP4 PIP4K2B PKD1 PKD1P1 PKD1P6 PLCG1 PLEC PLEKHG5
PLXNA1 PRR12 PRRC2A PRRC2B RAB11FIP3 RAI1 SBF1 SCRIB SKI SMG6 SPTAN1 SPTBN1 TAOK2 TNPO2 TNRC18 TOM1L2 TRIO USP22 ZC3H7B ZHX3 ZNF512B

Set: Purkinje cell:Brain
